Gene set: PMC9538974-JCB 202111137 TableS3.xlsx-AD16 EX527 Up Genes GO BP-Unnamed 27
Species: Homo sapiens
Database: Enrichr library Rummagene signatures
Study: PMC9538974
Set type: gene sets mined from supplementary tables of open-access papers
Resource: https://rummagene.com/

Labelled up (14):
- ITGA3 (integrin subunit alpha 3)
- PPP1R9B (protein phosphatase 1 regulatory subunit 9B)
- SDCBP (syndecan binding protein)
- NTRK2 (neurotrophic receptor tyrosine kinase 2)
- MSN (moesin)
- CDH13 (cadherin 13)
- PDGFRB (platelet derived growth factor receptor beta)
- TGFBR1 (transforming growth factor beta receptor 1)
- EGR1 (early growth response 1)
- SLC27A1 (solute carrier family 27 member 1)
- LRRC32 (leucine rich repeat containing 32)
- PPARGC1A (PPARG coactivator 1 alpha)
- NEFL (neurofilament light chain)
- TSC2 (TSC complex subunit 2)
